threonine-type endopeptidase activity
Candida parapsilosis CDC317, Gene Ontology annotations

Catalysis of the hydrolysis of internal peptide bonds in a polypeptide chain by a mechanism in which the hydroxyl group of a threonine residue at the active center acts as a nucleophile.

Identifier: GO:0004298
Synonyms: threonine endopeptidase activity
Parent terms: is a endopeptidase activity; is a threonine-type peptidase activity
Aspect: molecular function
Evidence codes: IEA electronic annotation

Genes annotated directly (3):
- PRE2 (proteasome core particle subunit beta 5): enables, IEA
- PRE3 (proteasome core particle subunit beta 1): enables, IEA
- PUP1 (proteasome core particle subunit beta 2): enables, IEA
